# NAD+-protein-histidine ADP-ribosyltransferase activity

Organism: Homo sapiens
Source: Gene Ontology annotations
Aspect: molecular function
Evidence codes: IDA direct assay; IEA electronic annotation

Catalysis of the reaction: L-histidyl-[protein] + NAD+ = H+ + Nt-(ADP-D-ribosyl)-L-histidyl-[protein] + nicotinamide.

Genes annotated directly (1):
- PARP1 (poly(ADP-ribose) polymerase 1): enables, IDA PMID:35393539; IEA

Identifier: GO:0140815
Parent terms: is a NAD+-protein mono-ADP-ribosyltransferase activity
